Phenotype: abdominal 3 lateral pentascolopidial chordotonal organ lch5
Species: Drosophila melanogaster
Database: FlyBase phenotype annotations (phenotypic class, or the anatomical structure affected)
Description: Any abdominal lateral pentascolopidial chordotonal organ lch5 (FBbt:00002831) that is part of some abdominal segment 3 (FBbt:00000024).
Identifier: FBbt:00002834
Parent terms: is a abdominal lateral pentascolopidial chordotonal organ lch5; part of larval abdominal segment 3

Genes whose perturbation gives this phenotype (18):
- abd-A (abdominal A): abd-A<M1> PMID:1353440
- aos (argos): aos<hs.PSa> PMID:8608867; aos<257> PMID:8608867
- ato (atonal): ato<1> PMID:8917575
- btd (buttonhead): btd<XG> PMID:8892232; btd<XA> PMID:8892232; btd<XO> PMID:8892232
- drk (downstream of receptor kinase): drk<unspecified> PMID:9056779
- Egfr (Epidermal growth factor receptor): Egfr<f6> PMID:9056779
- gcm (glial cells missing): gcm<ΔP1> PMID:7553843
- hth (homothorax): hth<dtl-J186> PMID:8060613; hth<dtl-H321> PMID:8060613
- insc (inscuteable): insc<3> PMID:7615665
- lola (longitudinals lacking): lola<2B13> PMID:8050351; lola<5D2> PMID:8050351
- Nrg (Neuroglian): Nrg<l10> (heat sensitive) PMID:9058324
- pnt (pointed): pnt<07825Δ78> PMID:9056779
- Ras85D (Ras oncogene at 85D): Ras85D<e2F> PMID:9056779
- rho (rhomboid): rho<hs.PSt> PMID:9056779; rho<6> PMID:9056779; rho<6> PMID:8608867
- rib (ribbon): rib<1> PMID:9286684
- Sos (Son of sevenless): Sos<unspecified> PMID:9056779
- spi (spitz): spi<unspecified> PMID:9056779
- vvl (ventral veins lacking): vvl<M638> PMID:8060613; vvl<H76> PMID:8060613; vvl<H599> PMID:8060613
